Organism: Candida dubliniensis CD36
Source: Gene Ontology annotations
Aspect: cellular component
Evidence codes: IEA electronic annotation

Genes annotated directly (2):
- CAP1 (DNA-binding transcription factor): part of, IEA
- SKN7 (kinase-regulated stress-responsive transcription factor): part of, IEA

Further genes annotated to more specific terms (5):
TLO1, SWI4, HAP3, CD36_86790, TLO2

GO term: RNA polymerase II transcription regulator complex
A transcription factor complex that acts at a regulatory region of a gene transcribed by RNA polymerase II.
Identifier: GO:0090575
Parent terms: is a transcription regulator complex; is a nuclear protein-containing complex
Child terms with annotated genes: transcription factor TFIID complex (1); CCAAT-binding factor complex (1); MBF transcription complex (1); core mediator complex (2)
